Organism: Mus musculus
Source: Gene Ontology annotations
Aspect: molecular function
Evidence codes: IBA biological aspect of ancestor; IDA direct assay; IEA electronic annotation; ISO sequence orthology; ISS sequence or structural similarity

Genes annotated directly (2):
- Idh1: enables, IDA PMID:1180875; IDA PMID:12031902; IDA (occurs in cytosol) PMID:14327193; IDA PMID:18275837; 7 more
- Idh2: enables, IDA PMID:18275837; IDA PMID:7323947; IDA PMID:8867815; IEA; 3 more

GO term: isocitrate dehydrogenase (NADP+) activity
Catalysis of the reaction: isocitrate + NADP+ = 2-oxoglutarate + CO2 + NADPH.
Identifier: GO:0004450
Synonyms: isocitrate (NADP) dehydrogenase activity; isocitrate (nicotinamide adenine dinucleotide phosphate) dehydrogenase activity; isocitrate dehydrogenase (NADP) activity; isocitrate dehydrogenase (NADP-dependent) activity; isocitrate:NADP+ oxidoreductase (decarboxylating); NADP isocitric dehydrogenase activity
Parent terms: is a isocitrate dehydrogenase [NAD(P)+] activity
